ATR-X-related syndrome
Homo sapiens, GenCC gene-disease validity submissions

Identifier: MONDO:0016980

Genes (1):
- ATRX (ATRX chromatin remodeler): definitive (x-linked, ClinGen) PMID:7697714 PMID:10204841; strong (x-linked, PanelApp Australia)
